# Spinal Muscular Atrophy with Congenital Bone Fractures 1

Organism: Rattus norvegicus
Source: Rat Genome Database disease ontology annotations
Evidence codes: ISO sequence orthology

Genes annotated directly (1):
- Trip4 (thyroid hormone receptor interactor 4): ISO from OMIM; ISO from ClinVar PMID:25741868

Identifier: DOID:9007140
Synonyms: SMABF1; Spinal Muscular Atrophy Type I, with Congenital Bone Fractures
Parent terms: is a Spinal Muscular Atrophy with Congenital Bone Fractures
